# ZNF580 (zinc finger protein 580) (part 4 of 4)

Organism: Homo sapiens
Source: GTRD 20.06
Method: at least one ChIP-seq meta-cluster of the factor in the promoter, -1000 to +100 bp from the transcription start site

Bound genes, continued:
LEPROTL1, TUG1, ARHGEF2, APOC1, ENSG00000180071, DCTN6-DT, ANAPC4, CHD1L, ZBED6, TCIM, HK2, ZBTB2, STAG3L3, GTF2H4, POC1A, RNU6-1299P, ZNF767P, LEF1-AS1, NAPRT, RN7SL832P, RN7SL444P, RP9P, MEGF9, AHSA1, TMEM134,
RWDD2A, MOSPD1, ITGA2B, NKAIN4, COA5, BOK, COX7A2, SYNJ1, RNU6-1276P, SWT1, ERMN, PSPH, METTL18, HNRNPA0, VGLL4, KLF6, ATG3, KIF13A, PSD2-AS1, GPR17, FPR1, CBLN2, MIR4521, ATP6V1E1, ENSG00000226445,
SYMPK, LINC01909, PPAN-P2RY11, ZFP91, U2SURP-AS1, ZNF674-AS1, FBXO33, ENSG00000243243, LINC01465, SREBF2, CTBP1-DT, GPI, ZCCHC8, LOC105373888, APOL1, OXNAD1, ZMYND10, RSRC1, ENSG00000246334, AL033528.2, INO80B, TIMCC, MTUS1, RND1, ARHGAP32,
ATG16L2, CISD3, GSTO2, ADA, MYO5C, GPNMB, MRRF, GTF2F2, SMARCA4, TNRC6A, ZSWIM1, ENSG00000181135, ENSG00000248161, ENDOG, FXN, AGPS, LRP3, TMEM82, MIRLET7I, ENSG00000258957, CLN5, GADD45A, ENSG00000274322, SHC4, ENSG00000267827,
DSCC1, ZNF329, ADAM9, PBLD, PIP4K2C, PDCD2, MRPL3, ENSG00000272869, MGAT5B, LIAT1, ENSG00000275406, ENSG00000230866, NAE1, BSX, BCL3, OAZ2, DOCK7-DT, SPATA12, AEN, DCAF1, NME6, RNU11, RDH14, DENND4A, ENSG00000228782,
SVBP, EIF3K, WASH2P, HOXA3, CDYL, ENSG00000280367, VPS26B, EVL, CDC73, PPP1R16A, XPO7, DNAI7, RNU6-920P, FAM13A, SLC29A1, ZNF346, TNIP2, LINC02288, IKBKB, KCNC1, WDR35-DT, ENSG00000276386, NICN1, RGCC, NCOR1,
ENSG00000167807, TTC1, EXOC3L1, ZNF626, UGT2B10, C17orf75, PURPL, RNF227, PIGG, SRPK1, CLCN5, ENSG00000269590, GEMIN5, RAB3A, CACNA1A, CNEP1R1, LONP2, DDX39B, LOC105376944, PHOSPHO2, VWA8, CEMIP2, ZNF277, FBH1, SLC25A20,
NDUFC2-KCTD14, ENSG00000273184, GABARAPL1, PKIB, RNU4ATAC, C12orf57, DIAPH1, TPD52L1, SMAD3-AS1, RPL23, SCYL2, MFSD12, MIR933, CASKIN1, TNKS2, KAT6B, GPR19, ACBD3, TAF2, GNAI2, AC025271.3, APAF1, SUGT1P1, ZSCAN12, RN7SL521P,
LYPLAL1, LINC02366, LOC124902860, ANKRD20A5P, ENSG00000276958, ENSG00000244036, ENSG00000237879, VPS18, GPX2, CYTH2, RNF38, EIF2AK1, RAB13, SCUBE1, AC137630.3, MED29, SPIN4, LAMTOR5, MTFR2, SPOPL, CAMSAP1, ENSG00000272273, BDH1, MIR6771, SLC22A17,
ENSG00000283635, C11orf68, CYP19A1, SPEN, TARS2, CNN2, ZNF625, MALSU1, ENSG00000265008, SLC2A1-DT, REV1, KCTD21, RFX1, ANKRD52, CYP20A1, ZSCAN5A-AS1, FAM135B, TRBV29OR9-2, ZNF501, TNFSF12-TNFSF13, BET1L, CIT, ALG10, PPIAP68, TXNL4A,
RAB21, HTD2, B3GALT9, DIS3L2, C8G, WDR81, NHLRC1, ENSG00000159216, MDN1, NAXD, LINC01780, TMEM147, SASS6, DNASE1L1, RAMP2-AS1, CALD1, SLCO2B1, ENSG00000261717, MIR548H2, GNG4, AC012306.2, LTO1, UQCRB, KRTDAP, NAA38,
RBM45, ATG5, PPP4R3A, ENSG00000273270, STAG3L5P, RREB1, SEMA3G, ENSG00000248740, ZNF594, HNRNPF, IQANK1, VTRNA1-2, IRAK1BP1, FAM120B, LINC01012, TTC17, USP30, L3MBTL3, ARMC7, RILP, HPCAL4, PICK1, LINC02454, ATP6V0D1-DT, PLEKHJ1,
LOC101929566, INAFM1, CCR10, SPCS3-AS1, HYPK, ERLIN2, AC090527.3, PIGM, DNAJC10, AC013549.3, RDM1P5, CATSPERD, HLA-DQA1, LINC01089, NPAT, AL139230.1, CCDC144NL, LOC102724087, METAP2, ENSG00000260742, SNORA73A, METTL9, ZNF281, HEATR5A-DT, MIR193A,
OXSM, DNM1, ICAM1, FAM110A, LRRFIP2, LUC7L2, AC245014.1, CSTF2T, RPL21P43, ENSG00000275646, ENSG00000271784, RN7SL3, MRPL49, ENSG00000264187, SEMA4G, ZYX, NSD2, ENSG00000246263, FMC1, LMBR1, ZNF684, ARHGEF40, FNBP1L, RN7SL525P, DAGLA,
SLC7A7, AVIL, SCOC, ENSG00000226900, TBC1D15, PAH, SUPT7L, MIR9-3HG, PPIL4, KHDRBS1, ARMCX5-GPRASP2, RPP38-DT, LINC00933, ENSG00000254732, COMMD4, ENSG00000176124, CCDC14, SLC35A5, BARD1, INIP, HAX1, EVA1A, WDR33, DNAJC7, STAM2,
MYH9, PHLDA3, ITGB4, APC, TMEM272, SERPINA6, FARSA, ENSG00000262420, SCYL3, ENSG00000261439, IGF2BP1, SCRN2, POLI, POLG-DT, RPL26L1, MIR101-2, SLC35G6, ENSG00000267001, MT2A, NKD1, EVC, EIF2B3, USP49, SPMIP6, ZNF827,
TMEM177, LOC124903031, SHQ1, RAB11FIP2, PURA, R3HDM1, SMIM19, PATL2, ENSG00000237945, HES4, HOXB-AS3, ZFP82, DNAJC25, LOC124900227, COQ10B, NDUFV3, ENSG00000257289, GTPBP8, ENSG00000232788, PKD1, AC114956.3, MIR1538, COL6A4P1, ECI2, PLS1,
APOA4, C10orf88, MARVELD2, MTFR1L, DYNLRB2, COLEC11, POU2AF1, RNF6, CTSA, PXN-AS1, MIR3659HG, ACAP3, ATXN2, PRR14, CACNB1, ISCA1, DUT-AS1, STARD13, SUSD3, CD63-AS1, MYO18A, CAPN2, SMIM12, OSGEP, MADD,
ABCA15P, SP4, NCOA3, PTGR3, RPS6KC1, ERO1A, NACA4P, TSN, VPS33B, ENSG00000261094, TEAD4, UBE2V1, RPL5, NMT2, ENSG00000227543, NDUFA12, PDE7A, ZBED11, GPAT4, LOC105372480, ERMARD, SF3B6, PRPF19, ADCY9, DSN1,
ATAD2B, CIAO3, ZNF445, AJ009632.2, CYP21A1P, MANEA-DT, ISY1, ENSG00000229947, ZNF674, RNF215, ARFGAP1, EFHB, COX7C, ZNF888, CTDSPL2, GRM1, ENSG00000263809, VWA8-AS1, PABPN1, HSPA1A, POLR2J3-UPK3BL2, PCTP, ENSG00000264775, SLC25A29, RAB5C,
EVA1B, QTMAN, PMS2CL, MIR4258, ENSG00000267239, XRN1, RPLP1, KLHL20, ENSG00000229582, LINC02532, ENSG00000269403, ENSG00000280607, NPHP1, UGGT2, ZNF614, KIAA1958, TRIP4, LYRM1, RABEP1, NAV2, ZBTB34, ATOSA, CSRNP3, PDCD6IPP2, PGRMC2,
RAMAC, PPM1K-DT, GTF2E1, TMEM169, SEPTIN7P2, EPS8, ENSG00000231304, F2RL1, UNG, RAB3IP, ZMYND12, AC022509.4, TRMT112, Y_RNA, MICOS13, SMG6, ZNF512, CLN8, TMEM232, LENG9, ENSG00000248503, BZW1-AS1, AL357033.3, KIAA1143, TPI1P2,
AC015849.2, ULBP3, GTF2F1, SPIRE1, IKZF3, HTR1A, LOC105369147, TMPOP2, SBDS, ZNF649, BRI3BP, LOC124906340, INTS6-AS1, ZC3H18, SUN3, KPNA7, ENSG00000225914, GOPC, SIRAL1, SOX2-OT, NFIX, ZNG1E, FBXW7, DNAJC21, TLE5,
AL162595.2, LSAMP, UTP14A, IQGAP3, DFFA, AC090826.2, ENSG00000249540, AC007686.3, CTSB, PPP1CC, RNF216, ENSG00000283352, SSBP2, DCAF16, MFN1, WWTR1, CR2, NAA25, THADA, TNNT1, POFUT1, RPS23, EMC3, GTF3C3, RARB,
ANXA2, CDK13, SYNE3-AS1, PITPNM1, MPV17L2, AC118755.2, AL355075.4, ENSG00000259424, YIPF7, CCDC92, SERTAD3, EFNA2, TENT4B, TMEM106C, RHBG, ZC3H11A, ITM2B, PPFIA3, CCDC127, LY6G5C, DNAJC3-DT, MIR4664, SFI1, ASB13, KIF15,
AL161668.1, CARF, IPO4, ENSG00000259641, TARBP2, RNASE11, LOC100505985, RNU6-189P, NR2C2AP, SOCS5, RPS6KA5, CCDC25, AC009133.4, HSD17B10, ANXA9, NPPB, PDK1, UQCR11, JRKL, DNER, MRPS5, WDR37, AASDHPPT, RNU6-599P, ENSG00000228393,
AMN1, ZCCHC14, C1orf159, TRAPPC4, SLC2A2, CTDP1, AC104123.1, SWI5, AZIN2, MTTP, AC099343.2, CFAP54, GPC2, FBXL5, RPS4Y1, SYCP2, SLC2A10, ENSG00000251680, MAD2L1BP, TAOK2, WARS1, NYAP1, TRIM45, LBX2, AC004233.2,
CGGBP1, COPS4, GPD1, SLC7A1, UBE2Q2P13, APOE, FAM171A2, DHRS1, GABPB1, ZCCHC24, PRMT7, LINC02128, MAPK9, ADHFE1, MORF4L2, MST1, MTSS2, AC093752.2, SNORD55, CXCL8, THAP9-AS1, RNF11, CENPF, SLC35B1, ZBTB17,
COA4, FLJ33534, FAM133GP, ENSG00000231703, GATC, DPM1, TMC8, MIPEP, KCTD20, MICB, DUT, RUVBL1, PMS2P7, RNU12, LINC00620, TPRG1LP1, ENSG00000271099, CRIPTO, FAM185A, ENSG00000270234, AASDH, ENSG00000260678, ZNF784, EEF1D, TACO1,
TFDP2, AC106874.1, ENSG00000247324, CCDC144A, ENSG00000259354, TMEM175, NEU4, CIRBP, PRLR, FRMD6, MRPL11, TTR, CREM, SNHG12, INSIG2, ESPNL, DENND10, PTGES3, ZNF395, ENSG00000279212, MIR4733, NAB1, YIF1A, ATP5PB, NQO2-AS1,
IST1, AC243585.2, BHLHE40, SUPV3L1, CETN3, ZC3H4, AC007991.3, CYB561D1, NCAM1, RPSAP31, ZXDC, LCMT1-AS1, NAT9, TEX10, INO80B-WBP1, TXNRD3, PRPF31, SULT6B1, RNFT1-DT, EFEMP2, GSTM3, DDX51, FAHD1, SRARP, KLC1,
LOC105377134, AC011005.4, ENSG00000277524, AP000640.1, WSB2, MBTD1, TYW5, SNED1, H1-2, LINC02175, NUDT9, ENSG00000186301, RN7SKP175, TM2D1, PBX3, NCR3LG1, PTP4A2, DEPP1, PARP10, TP53INP1, SLC25A18, CUL3, PGPEP1, ZFP69B, HISLA,
CLN6, HACD2, VIL1, CHRAC1, TCF7L2, SLC25A40, TLK1, ZNF552, SNORA78, GNA14-AS1, TYW1, ENSG00000245552, TOB1, AL133343.1, REX1BD, ENSG00000277427, LINC00654, ARPC1A, RAP2A, ARIH1, SEC22C, GALNS, RFFL, ODAD1, TMBIM4,
INKA1, TRABD2B, VWA1, ENSG00000268750, RBM15, ANP32E, AL592295.4, ZHX3, GCNT3, CT62, FRG1, SRSF9, AL132857.1, PALB2, PRELID2, IMPDH2, GABARAP, ANKRD13B, POLH, CFLAR, AC005828.4, ZFP1, AC015802.3, ZNF230, WDR89,
FUT5, AGPS-DT, UVRAG, DDX47, CCDC85C, METTL3, STX1A, PEPD, DPF1, WHR1, GPRC5D-AS1, HNMT, NDUFB8, NEK5, LINC01775, AP3S1, RPL35A, SNRNP200, WNK2, ASB1, C6orf89, ZNF570, MRI1, MFAP1, PWWP2A,
EIF3L, MRM2, ENSG00000238166, AKAP2, INHBE, ARMC10, MUSTN1, SNRPG, RPLP0, SLC51A, ENSG00000267676, BMS1, NFU1, TIMM8B, FAM228B, SLC39A5, SMARCE1, KCNB1, DHX15, GLRA1, METTL1, ST6GALNAC6-1, NOXO1, ABHD14A, PTPRJ,
AL359878.1, CBFA2T2, FAM86DP, LINC01829, UBP1, ENSG00000251685, MAP2K5, SYNDIG1L, FAIM, RXRB, GK5, KLF3, RPL36, C21orf91, FAM3C, ENSG00000197912, MRPS18C, CCDC57, AC008686.1, MSANTD2-AS1, SLC6A4, FBXW2, SUV39H2, STX8, PAFAH1B2,
HOXA10-HOXA9, SWAP70, FBLN7, MRPS30, CHST12, LZTS3, YBX1, ENTPD5, TNKS2-DT, ALG1L9P, LOC124904917, DTNA, MAF1, RBM42, PNRC1-DT, RAB1A, RGN, AP003119.3, AC110769.2, AC087289.2, ASL, RN7SL391P, DLST, ENSG00000111850, EIF4A3,
EPHB4, ATR, TPM1, SLC35B2, CPB2, PHF8, DNAJC9-AS1, KLHDC7A, ARNT, CDC25B, CUEDC2, SNHG19, AATBC, SMARCD2, FDXR, NKX2-1, SQLE-DT, SMOC1, PPP4C, HADHB, RLF, RN7SKP152, TRGV7, IL5, MAPRE1,
PBX1, SNAI3-AS1, SLC39A6, VSIG10, MATN1, CCT2, MAPKAPK5, FKRP, SPATA20, EML2, RPL18, ATG2A, EBAG9, CIAO2B, TBCA, VKORC1, THUMPD2, DPP9, DHX16, A2M, SLK, ORC3, UFD1-AS1, ALYREF, KIAA2013P1,
ARHGEF7, NUDT3, KRABD2, TARS1, GREB1, FAM86MP, ZNF695, JTB-DT, UBA1, ARHGEF17, CNOT10, MRPL17, STX12, HACL2, LARP4B, ATAD1, TBCK, USP45, ORM2, ENSG00000266904, ENSG00000225442, SAE1, TMEM63A, NADK2, CHTOP,
SLC4A11, G3BP1, ATG16L1, TBC1D16, THRB, IFT22, TARS3, RNU6-1039P, NR2E1, SEC63, ARF1, PNRC1, ENSG00000004866, EXOSC4, ENSG00000120709, UQCRB-AS1, ILF3-DT, SIRAL2, PLCD1, TNFAIP3, CBLL1-AS1, CYP8B1, ENSG00000237956, PHOSPHO1, AC083843.2,
ENSG00000279601, NIPSNAP1, BUD23, SLC60A2-DT, PASK, AL355490.2, CASTOR1, CSF3R, AKIP1, IGF2BP2, PEX5L, TRMT44, AL158835.2, TPST2, MTHFD1L, HDDC3, CEP57, SLC35E2B, ITSN1, AC128709.1, ZNF746, PDE9A, TRMT10B, ZBED5-AS1, YTHDC1,
GON7, LIPG, UBR5, KAT7, EBLN3P, NOL7, ATG9A, COTL1, TMOD1, AL138831.2, ANKAR, ARMH3, NPDC1, TLE1, ENSG00000227702, ENSG00000225292, SCARB1, PMEL, OVCA2, LIN28B-AS1, VCF2, SNX22, TMEM101, HACL1, FMNL2,
ZNF875, AC017100.1, SPOP, AC010504.1, ENSG00000238164, PRKAA2, ENSG00000257303, ENSG00000256100, ENSG00000264813, AC133919.2, GMPPA, UBN2, MYNN, SLC9A8, SNX5, HLTF, ARHGEF18, FRMD1, NOMO2, GTSE1-DT, YIF1B, ILRUN-AS1, CNTNAP2, USP47, AC108142.1,
LMNB1-DT, PON2, GTF2IRD1P1, NPRL2, DOP1A, LINC01778, ENSG00000272853, MIS18A, IRX3, LOC105371789, MIR5707, ZNHIT3, FILIP1L, AC011468.5, ITPA, ATF7-NPFF, ALDH1A1, LOC124903667, SNORD24, TRAPPC13, LCDR, KIZ, FBXO28, ENSG00000271938, AC135050.5,
NUP153, PIP5KL1, ACOT2, CDK19, NUP58, RNU7-70P, HELB, THAP7, EHBP1, RAB4A, ZNF280C, FAM8A1, CAPN12, SH3YL1, SEPTIN7P13, PPIB, ZNF224, FRS3, PKD2, USP12, RPS12, ATIC, CFAP69, ZFHX3, AC015813.1,
MRPS31, SEC24C, PPM1K, RUSC1-AS1, AMN1-AS1, CGA, CDK5R1, SIVA1, SSTR5-AS1, ABHD13, ALG5, F10, LGR4, AC139530.1, SLC68A1, RNFT1, KBTBD6-DT, NFE2L1-DT, VPS35L, MADCAM1, BIVM, KLHDC10, PLCXD2, SLC20A2, TAX1BP1,
TMEM248, UPF3A, LPAR1, GSX1, TIFA, MYO19, PGRMC1, PLPPR2, AL356309.1, SLC5A4-AS1, ENSG00000280178, ASPM, LOC124905119, RNU7-1, FLCN, NKAPP1, DNAJC27-AS1, LINC00574, UBR7, RHOBTB2, ASCC1, ACAD10, PPP6C, AC007881.3, AC015802.5,
HIST1H3B, B4GAT1, UBE2Q2, CD72, PLEKHG4, MAP4K3-DT, TC2N, SNHG33, CRAT, ENSG00000248121, GPBP1L1, SPC25, TFRC, SNORA61, PVT1, TBC1D8-AS1, FOXD1, CAPRIN1, ENSG00000228918, ADD1, ENSG00000272994, ENSG00000242154, POU2F1, DNAH11, PRELID3A,
SERPINA3, CRTC3-AS1, ZNF511, AC104411.1, PRKAB1-AS1, RHOG, SYT7, SNAPIN, CGB1, DPF2, GTSE1, SUGP2, MIF4GD, CXXC5, PHKG2, TMEM79, FAM131A, H3P41, EFNA3, LINC01716, AHCTF1, FN3K, MPC2, MRS2, SRD5A3,
KPNA4, ENSG00000225640, RELA, NARS1, USP2-AS1, AGXT, ZNF778-DT, ALS2, NEK1, TRIT1, AC016257.1, H2AC8, POLR1G, HIBCH, ANO3, MARCHF7, PDCD2L, UQCC5, ENSG00000248275, KLHL24, ZBTB44, PIP5K1B, ADAP2, PHF10, ENSG00000213204,
RFC3, ZMYM6, RPS15P2, RPS10-NUDT3, MIR548AQ, ANKRD42-DT, MAN2A1, TLE6, CTSV, TMEM40, LIMS1, TRA2A, KRTAP5-14P, UBE2N, PHKA2, AP003068.1, FNBP4, FRG1BP, ETNK1, WDR53, PSTK, EXD2, KHK, UNKL-AS1, NUDCD3,
LNCATV, RPL27, PRRT3-AS1, CFAP99, MFAP2, MMAB, HSPA5-DT, PPP2R5B, NFAT5, AC123595.2, SLC25A30, CBX8, HELQ, ENSG00000262728, LMTK3, COMT, RAB3IP-DT, ADPRM, UBE2Q2P7, SNAP47, UBOX5-AS1, CCDC142, TPGS1, ENSG00000234571, FZD4,
HSPA12A, ENSG00000171570, GPR155, RBM41, TAF5, MYDGF, KLB, CARD8, ZNF511-PRAP1, EPC1, AURKA, PPP1R15B, DHRS13, PTPN4, TMEFF1, ADCK5, AC009126.1, LYSMD4, CFAP298, TMC5-AS1, SETD9, HYAL2, LOC124904695, MCM3AP, MCM8,
SNX11, ACER2, RNF185, GATAD2B, BLZF1, PDIA4, RNU1-52P, LCN8, HDAC4-AS1, RAD54L, PPME1, CISD2, UBE2S, FMC1-LUC7L2, PELP1, ENSG00000271443, LSS, RP2, ARFGEF3, DERL2, ENSG00000272896, SMAP2, USE1, ENSG00000226944, CLDN19,
HYOU1, MID1IP1, PCDHA7, HAUS2, USP38, BTBD18, ZNF688, AC022098.2, PAM16, CFAP20, WDR45B, PRRG2, MYH16, LARP1, CBLN3, ZNF780A, VAMP2, DOC2A, NAA50, SLC44A1, RNF121, MAP2, TDRP, C2orf69, PPRC1,
AP001972.4, ENSG00000262681, RPLP0P12, ENSG00000233937, CALM3, CENPK, AC074286.1, MIR4672, SDHAP3, TOLLIP, AK2, OSGEPL1, IKZF2, NUP62, PSMC5, ODR4, TRIM33, CHD3, AL356652.1, SS18, ENOPH1, POR, USP5, MAP3K9-DT, AC242426.2,
FBXO43, ENSG00000251079, OBI1, BAIAP2L2, ENSG00000276685, VCL, COA6-AS1, DZIP1, TRAF3IP2-AS1, SRSF11, TAF8, AC018553.2, RXYLT1, TCIRG1, NOS1AP, DGKD, C2orf72, SCLT1, RUNX2, NECTIN1, BAIAP2, UPF1, FLYWCH1, ENSG00000262304, MIDEAS,
LOC101927687, H2BC8, DNAAF9, MYEF2, ANKRD39, EIF5, IDH1, PIDD1, TAF13, APTX, COXFA4L3, AL031665.2, ACSM2B, RSPH4A, TMCC3, RPS29, SAFB2, SNAI1, MAN2B2, SNRPB, PBRM1, POFUT3, ETFA, MIR5188, PDXP,
ZNF768, VHL, CHUK, HLF, GARS1, ASAH2B, QSOX1, ENSG00000251161, MUC1, PHAX, POLD3, GUSB, PAQR9-AS1, LGALS1, STK26, MPHOSPH9, TECR, ZNF362, CEP250, USP4, SMURF1, ZNF596, SAR1B, RNVU1-14, SSH1,
LTA4H, TGFBR2, WDR12, ENSG00000233396, TLCD2, ENSG00000249069, ENSG00000215447, FZD6, LINC01586, PCNX4, LACTB2-AS1, PIGW, CELSR2, HUWE1, COX8A, ENSG00000269038, TYW3, ENSG00000264538, RPS3, SEC14L5, PRSS48, GRM2, VARS2, POGLUT2, FBXO6,
ENSG00000275693, PHF1, HERC3, CPSF6, ENSG00000188002, AC004895.1, KLRG1, BUB1B, GRB7, PITX1, HOMER1, CYP7B1, LPIN2, TLE1-DT, DBP, RAB37, EXOSC10, NECAP1, TERF2, ENSG00000254699, PTK6, ENSG00000277599, LINGO1-AS1, MIR3678, DNM2,
ZSWIM7, SSR2, AP3D1, FLT3LG, CKB, AL354861.3, CPNE1, BLCAP, ARL1, LIM2, EMC6, ERC1, POLA1, ENSG00000226580, NDUFA6-DT, SENP1, OXA1L, PPP1R3B, AC105935.1, ZFYVE16, EPB41, ENSG00000280277, LOC124902280, FAM86HP, DLX6,
LOC100996660, TRGV2, FITM2, MED19, ITGA6, AC008438.2, RWDD1, ZNF217, IER2, CYP2R1, ENSG00000272455, MIR345, CACNG2, OGFOD3, FXYD2, CUL5, ENSG00000265451, LOC107984851, ZNF165, MFSD11, FIRRM, RN7SKP114, TSNARE1, IZUMO1, E2F5,
PRDX3, MECR, LRRC28, DRC8, ENSG00000260565, GNB1L, MIR3926-2, DOP1B, ZNF221, SH3GL1, FOXN4, ABHD12, ENSG00000274430, ZNF579, CORO6, TVP23C-CDRT4, RPRD2, EPS8L2, DGCR8, ENSG00000268107, GEMIN4, FBXL14, MKNK2, LAMP2, GALR2,
PDE2A-AS1, TRNP1, AC068580.1, CYP1B1-AS1, FLYWCH2, ENSG00000280400, GOLGA7, LINC02068, ENSG00000225969, IQCC, ERGIC3, HECTD1, SEPTIN10, HCG9, TMCC1-DT, ZNF433-AS1, DGKE, ILF3, ENSG00000261423, ENSG00000251450, DNAJA2-DT, CTNNBIP1, ABHD18, TMEM256, PPIA,
KLHL22, AC068831.6, ASPSCR1, ZNF616, ADRA1D, SLC25A45, RPL32P27, STK38L, ZNF214, TNFAIP8, GIHCG, HMGN3, H4C5, AC067930.1, SERPINA10, ENSG00000261459, SLC39A11, ENSG00000257512, AC093248.1, FBL, FAM114A1, BCAR1, SLC25A16, AC005920.1, SNRPA1,
PSMA7, TM9SF4, KIF5C, ENSG00000274154, SAP30L-AS1, ALDOA, MICOS10, NFATC4, ENSG00000280187, RTEL1-TNFRSF6B, TELO2, AC084082.1, STX10, RAB5IF, AL442128.2, PIK3R1, ZNF444, MAML3, USP10, DBIL5P, AP001781.1, LOC105376060, LINC01431, DYRK1A, POLG2,
AL691482.3, NDUFAF1, SYNJ2, LDHA, SEL1L, ENSG00000261884, LINC02324, ATP5MC2, FAM86EP, MLEC, RGMB-AS1, GTF3A, DNAI4, FREM1, ENSG00000260057, OSMR, POLR3G, ZNF805, UNC13A, AXIN2, DDX39B-AS1, PLGRKT, ATP5MF-PTCD1, SNX27, MSH5-SAPCD1,
ENSG00000259595, ISG20L2, MSRB3, ZNF430, TTLL7, POLN, LTB4R2, NKAPD1, TMEM242, ENSG00000233108, FAM219B, AHCYL1, SCAND3-AS1, VMA12, LDHD, CHST8, SDHB, LOC124900291, MNS1, LRRK2, AP000347.2, SH2D3C, FBXO15, NUP133, RDH10,
H1-10, TM9SF2, ENSG00000279930, NDUFS3, DEPDC4, MYPOP, TADA3, NIPBL, WDR90, THEM4, SYS1-DBNDD2, TCP1, RAB4A-AS1, SLIRP, MRPS10, FAM20C, SHROOM3, DBR1, LINC02168, TAB2, ZSCAN16-AS1, MASTL, TAF11, SCAF11, CAT,
USP18, MLF2, SORBS1, EDEM2, TMEM128, CREG2, NUBP2, PDIA6, ELAC2, BTG3, PCLAF, ZNF396, TAMM41, AC007780.1, EIF2B1, RNU6-9, DDX25, AC022098.4, LEO1, LOX, ZNF566-AS1, ENSG00000227482, MAGEF1, CA10, AK7,
SPAG9, SLC44A3-AS1, B4GALNT1, DYRK2, NFKBIZ, EPO, SORT1, RNASEH2A, ENSG00000231170, DLG5, TFIP11, MED8, ENSG00000215878, CLCN4, AC145207.7, TRPM4, PTCH1, ANKLE2, ABCD4, MRPL58, ARL2, ELFN1-AS1, PHYKPL, CMTM3, LAMTOR5-AS1,
NUP43, LPCAT2, UCHL5, MMUT, UBC, C19orf47, MED28-DT, ESYT3, FRG1HP, BCAM, FZD9, PPP1R13B-DT, IGFBP3, ZRANB2, TSGA10, CNTNAP1, SNHG4, RRN3, ENSG00000140650, HAAO, DNAJC1, ENSG00000253603, ARHGAP21, ZFP30, LINC02535,
ENSG00000258924, KIF11, BMPR2, KAT14, DDX55, ENSG00000229291, BDNF-AS, MAPK1, AP1AR, PLEKHB2, SLC33A1, MAGI1-IT1, TPRA1, AGMAT, TIGD2, MICOS10-DT, AC009093.4, ARFRP1, ZDHHC21, SMN2, CUL2, EIF5A, UBE2K, CDKN3, TADA2B,
SCARB2, AL513314.1, MDH1B, CD24, CLP1, NABP1, SEPTIN9-DT, PRMT5-DT, AL139130.1, ITPR2, DLX2, ARF3, SLC7A2, LRRC59, NME1, TMEM41A, AC016773.1, RBM26, ENSG00000259943, ENSG00000226819, ANGPTL8, CSRNP1, ENSG00000279753, ENSG00000260285, TRIM50,
SELENOP, IL4I1, IRF2-DT, ARID3B, ENSG00000224086, ZNF891, SNORA73B, TMEM223, DUSP13B, TRGV3, CDC42EP2, LRFN2, LAP3, AC126763.1, DDX27, FRAT1, NFE2L3, SLC30A10, MIB1, MCFD2, LINC02044, TXNDC11, SPTBN4, UBAP1L, ENSG00000225760,
AKAP3, ENSG00000253445, ENSG00000183586, SULF2, MINCR, FANCD2, ZNFX1, AC242426.3, EEFSEC, TXNDC17, CIC, XXYLT1, MBP, BLOC1S5, LTBP1, GRK3-AS1, RNF114, PAM, MRPL38, STIL, CDIP1, OBSCN-AS1, LINC00853, RUMY2, EXO5,
SLC2A4, TOR4A, ARSF, CCNL2, GSDMD, IPO13, ZNF295-AS1, AC074044.1, DLG4, PPP6R2, PPARD, NDUFB6, REPIN1, YPEL1, ZNF468, KANK1, EGR2, IQCE, ATP5MK, SEMA6C, NLGN2, PRAP1, SLC35A1, IGFBP1, SYNGR4,
SCAMP3, AC092295.1, RPL27A, CD37, EXOC6B, AQP3, AP002478.2, ZNG1B, CCDC88B, ENSG00000272104, GDI1, CIB4, MRPL33, ALDH7A1, CTR9, AP2S1, AL049780.2, FBXO27, ZCRB1, FUBP1, AL358933.1, RNPEPL1, CEP350, LARP7, MACROH2A1,
EFL1, MKLN1, COPB1, AC005332.1, ELOVL6, ZDHHC23, LOC105371240, MRPL36, DAB1, GPS2, ANAPC10, PRRT1, MED6, TRAPPC10, ZNF561, ALDH3B1, LOC124900372, IFRD1, ENSG00000278400, NLRP1, DHRS7B, OTUD7B, MCTS2, H3C10, UBA5,
TRIM8, GGACT, GPHA2, GOT1-DT, SCAND1, ANXA11, KIAA0232, CHCHD6, DGUOK, AC004908.2, CATSPERG, ALPK2, RNF149, DOK6, LLGL2, STX18-AS1, HJURP, BMAL1, PKD1P2, MASP1, ZSCAN9, FNDC3B, C7orf25, DPH7, RNASEH2B,
ZNF510, DDOST, MIR4727, JPX, LOC101928844, MIA2, IMPG1, CRLS1, SLC25A13, CIMIP5, ENSG00000270876, PCK2, ACLY, ZNF516-AS1, ENSG00000255073, NFE2L2, QTGAL, GLYATL1-AS1, RNU5A-3P, ENSG00000257135, IMPA1, TMEM141, SMG7, CHMP1A, CTDNEP1,
LSG1, MTMR4, SACK1G, CPNE8, FUS, TXNDC15, COA1, ZBED3-AS1, GPR160, CPNE2, SNORA16A, Z93930.2, PGP, ENSG00000259349, MATN1-AS1, IGKV6D-41, ETV4, BBLN, ENSG00000214439, PLEKHO2, SGK1, AL162591.2, SLC18B1, C12orf76, BUD13-DT,
BAG3, ST3GAL6, RBMX2, LRG1, CIAO2A, SLC12A4, ABHD16A, ENSG00000248993, BEND3, LYPD5, ENSG00000234688, ATP5F1B, SERP1, ZNF33B, GMDS-DT, EXOSC2, WWTR1-AS1, CD59, ENSG00000156273, HAP1, EWSAT1, FBXL19, ATP1A1, AC010907.2, ACY3,
ASCC2, MYLK, ARHGAP4, STX16, NSMCE4A, IER3IP1, AL592431.1, EID1, BAZ2A, SLC35F1, TAS2R19, KCNC3, MIR193BHG, GIPC1, MYO7A, RMI2, KCNH6, AC010547.2, MYO9A, RPSA, ZNF783, CENPM, HOXC5, PTBP1, ZNF460,
GCH1, AC093523.1, DENND4B, PARP16, JUNB, AC092941.2, LCA5, WDR43, LAMTOR1, UBE3B, PDLIM7, CALM1, ANXA2R, ZNF326, TIMM23B, MED28, LAMTOR3, ERVK3-1, NEK6, TIGD3, RAP2B, PTPN9, IKBKB-DT, NSMCE1, UBE3D,
AZIN1, PCCB, CHAC2, CYBC1, PRMT2IP, RHOT2, NAF1, UBR4, SERINC1, TET1, NKIRAS2, YBX3, IKZF5, ENSG00000063587, AC145124.1, ENSG00000064489, RPP30, G6PC1, LEF1, ENSG00000254363, RFC2, MOK, AL023881.1, SPEF2, COL9A3,
ZNF417, ENSG00000250644, ENSG00000139323, AL645939.4, SAP18, GIN1, HDAC11, AL513320.1, ENSG00000258101, C1D, ENSG00000218586, CDKN2AIP, DDX11L5, RNY1, FBXO36, IFT38, TRAPPC3, ENSG00000250299, TMEM116, ALAS1, Telomerase-vert, SCP2, ENSG00000255517, OGDH, C15orf40,
SIAH2, LINC-PINT, TMEM201, AC096649.1, NR1D2, HNF4G, CACFD1, NLRX1, NCAPD2, CENPB, VAMP4, ITGB2, TNS2, TINCR, RFC4, DNAJC19, LAMB2, KARS1, MYCBP2, ENSG00000271857, ARFGEF1, MRNIP, RAB4B, AC233280.1, NDUFA9,
ZNF266, GPCPD1, CFAP68, RPL21P21, FAT1, NRF1, GPN2, RAD51AP1, GPR85, ZNF605, SPTBN1, RPRM, SPOCD1, SOAT1, ENSG00000232118, KIFAP3, TAOK3, AL008635.1, OSBPL6, LINC02453, MAP3K12, ENSG00000244879, PRKCSH, BNIP3L, KIF3B,
ENSG00000228624, CALB2, EPB41L4B, MGC12916, RNU6-559P, KBTBD2, RAB33B, SNORD101, CCNL1, CCNT2, AP001439.1, ENSG00000278593, ELP5, AL513211.1, FAM193B, ABT1, SRM, AC073508.3, ENSG00000264404, SUFU, SLC35E1, CGB2, CCNYL1, ENSG00000272980, TRIM47,
KDM4B, AC022146.2, SLC9A7, CDR2, RPS27A, PIK3IP1, RXFP4, CDC42SE1, Z94721.1, TYSND1, SHPRH, ZNF620, BCKDHA, FALEC, TMEM170A, GTF3C1, PRR14L, ZNF2, MED23, RAB20, MIR548AL, PARP12, MED15P9, SLC25A38, AL663074.1,
SPIN3, AP004609.3, ENSG00000261220, CCDC117, AD000671.3, ZNF692, LIN37, AL732292.2, TMEM38A, SLC28A2-AS1, ZNF324, TMCC2, ENSG00000251583, AC106799.1, TRBV14, PPM1G, ENSG00000280022, NREP, PLCG1-AS1, WNT8A, AHCY, AP001453.2, ENSG00000269139, PLG, NISCH,
ENSG00000176654, RRP15, CDKN2A, CPLANE1, SLC25A15, ENSG00000255267, VIRMA, GPRC5B, ATP5MF, ARIH2OS, TTI2, TRMT11, HDAC5, OPA3, LINC02985, HBEGF, ENSG00000257878, ABCA3, SPRY1, SULT1C2, S100PBP, TJP3, UBE2M, SCGN, MAP3K15,
VPS50, CFAP97, CHTF8, CTBS, DTX4, ENSG00000175170, TMEM37, SRP68, CNOT12, MND1, GMEB2, FERRY3, SAMMSON, AC104564.3, MARK3, FOXJ1, KPNB1, ZNF780B, NR2F1-AS1, LRRC15, ENSG00000230695, ENSG00000281010, HSBP1, OCLN, COLGALT1,
EGR1, NIFK-AS1, SYCE3, PHF19, MOB4, RNF130, MIR3124, KDM4A, GATA4, MOV10L1, GPHRA, LINC00910, CCDC12, ZNF416, CDK5RAP2, RAB40B, ALG11, AGBL2, ENSG00000272192, RORA, ENSG00000260774, CHST15, SYNM, OSBPL8, RNVU1-28,
CXorf58, AFMID, TOX4, SS18L1, SERPINE1, REPS1, ZBED3, PART1, RPS2P46, LINC01411, SERAC1, SYAP1, BANP, PFN4, CZIB, C11orf52, ENY2, CMTM6, ENSG00000259637, SRBD1, AC008763.1, ENSG00000186854, AC124067.4, ZNF446, STK25,
MIR584, HOXB5, MUTYH, GNPTAB, FAM120C, NDUFC1, HIC2, SLC22A4, AC018653.1, SMAD6, ENSG00000196951, PLEC, LIG3, AC010319.5, PCGF6, PDE4DIPP6, SCAMP5, ORMDL1, SNORD118, CPOX, C9orf72, MRPL53, UNC13D, SOD2, ZFPL1,
GPHN, EXTL3, WRAP53, TRIM27, B3GNT7, RASGRF2, ENSG00000237166, LMAN2L, EFTUD2, ENSG00000226200, TMF1, EPHA2, CLTB, ALOXE3, TROAP, DRC4, SRXN1, ASXL1, MTRFR, GIT2, AFG1L, HAPLN2, CCDC191, ENSG00000261427, TPRG1L,
ENSG00000272162, NET1, GTF2A1-AS1, ENSG00000233038, SMC2, NOS3, AC018761.2, FBXO34-AS1, AC131235.3, ATG101, ITPRID2, PRPF18, ATRN, SRGAP2, COP1, MPP7, SLC36A1, CLCN3, C9orf40, TRIO, ROCK1P1, SLC34A3, ENSG00000261067, SCG3, GPR107,
ACP1, PDCD7, CD2BP2, ENSG00000196605, PPIP5K2, ANKHD1-DT, RXFP3, ENSG00000267446, ESS2, PRPF6, TRAF2, GPATCH2, RIN2, BDP1, C2orf68, CPSF7, PELP1-DT, ENSG00000268061, GET3, MRPL48, SHLD2, PLCH1, WDR6, MICAL3, TMT1B,
GASK1B, ZDHHC2, ENSG00000236816, AC097358.2, PWP1, ZNF689, TERC, RPL38, GEMIN6, ZNF236, PLEKHA3, ENSG00000214646, TAF6L, AC006064.1, CCT6A, NQO1-DT, AC093904.1, SERTAD2, ENSG00000255533, ENSG00000263884, TAS1R1, FAM229B, ENSG00000230216, RNVU1-6, TTL,
PDCD11, ENSG00000256028, SRP54, LINC02733, ZNRD2, ZNF184, C18orf32, ENSG00000258790, AGK-DT, ZNF230-DT, COX4I1, VAV3, MAP4K2, PPT1, KATNAL1, DNAJC12, DNPH1, Z93241.1, TRIM21, ENSG00000247699, RNASEK-C17orf49, ENSG00000253882, ZNF850, SUPT5H, RESP18,
CYGB, CLDN23, ACIN1, KLHDC4, SWSAP1, NOL11, GAL3ST1, EEF1A1P45, BCAP31, SYT8, RAD21-AS1, FGG, NR6A1, PUSL1, GCC2-AS1, NXN, RBM15B, ENSG00000225511, LTBR, POT1, PIGZ, SRSF2, MAP4K1, SUMO1, FDX2,
EXOC7, RNU6-883P, HMGB2, YJU2, WDR20, HIP1, MYH10, EEF2, ARSG, REXO5, CDRT15P3, RPL9, BATF2, OAZ3, DGAT1, USP42, ST13, TAF1D, ATP6V1B2, RBM8A, ENSG00000271853, AC097639.1, IL17D, PSG8, HPF1,
ABLIM3, AC005280.1, ENSG00000242337, PAQR4, PRR5, RRP7A, ALDOC, RHPN2, AC005225.2, HEXA, P2RX4, STPG1, LRRC27, SYT4, ENSG00000232406, GGA2, SKIDA1, KCTD19, ADAMTSL2, CYP2E1, MIR210HG, ITGB1, RNVU1-2, EFHD1, ENSG00000237980,
ZBTB25, OTUD4, GINS1, ENSG00000261514, AC068473.5, SMAGP, TPRN, DMXL2, KDM6A, GALK1, ENSG00000272933, UBE2Q2P1, CDPF1, AC093484.2, ABCC2, SLC38A11, APBB2, VPS37C, PACSIN2, SLC25A3, ZNF219, ARHGAP11A, MPZL3, ARB2A, TMEM14A,
ENSG00000231909, AC005944.1, ACTR3C, TERLR1, SIAE, CCDC107, TRIM74, VMA22, CHURC1-FNTB, POMGNT2, ENSG00000260420, ZFYVE27, SRGAP2C, ERN2, SMIM13, GLUD1P3, ENSG00000259307, AIF1, MIR375, AL355870.1
